# GOMF_U3_SNORNA_BINDING

Organism: Mus musculus
Source: MSigDB 2026.2.Mm, GO molecular function

U3 snoRNA binding

Members (11):
Utp6, Snu13, Tbl3, Utp25, Pdcd11, Isg20, Xrcc5, Rrp9, Dhx37, Nhp2, Prkdc

Exact source: GO:0034511
